Organism: Caenorhabditis elegans
Source: Gene Ontology annotations
Aspect: molecular function
Evidence codes: IBA biological aspect of ancestor; IEA electronic annotation

Genes annotated directly (1):
- ate-1: enables, IEA; IBA

GO term: arginyl-tRNA--protein transferase activity
Catalysis of the reaction: an N-terminal L-alpha-aminoacyl-[protein] + L-arginyl-tRNA(Arg) = H+ + N-terminal L-arginyl-L-amino acid-[protein] + tRNA(Arg).
Identifier: GO:0004057
Synonyms: arginyl-tRNA protein transferase activity
Parent terms: is a aminoacyltransferase activity; is a catalytic activity, acting on a protein; is a catalytic activity, acting on a tRNA
